Organism: Homo sapiens
Source: ChEA3 tissue library, lung
Content: genes co-expressed with the factor in samples of this tissue

Co-expressed genes (300):
ADGRA2, MXRA8, TBX2, CSDC2, PCDH18, EMILIN1, DDR2, TBX5, MRC2, ARHGEF40, PDGFRA, TMEM119, EFEMP2, PARVA, FBN1, FGFR1, ADAMTS7, TCF21, LPAR1, COL16A1, MMP2, LOXL1, P3H3, ANO4, PCOLCE,
SYDE1, EHD2, FBXL7, MYLK, ZBTB47, ADAMTS2, DKK3, CLMP, LAMA4, ZCCHC24, LTBP1, FOXF1, PDE5A, SCARF2, PCDHGC3, TIMP2, COL6A2, GPSM1, FBLN5, RTL8C, COL12A1, COL6A3, CAVIN1, NES, RECK,
PCDHGB7, MAP4, LAMB1, MAGED4B, KANK2, EVA1B, LZTS2, PKD2, NR2F1, ANXA6, TBX3, CTIF, SCARA3, NPR2, NID2, FAM20C, FKBP9, TWSG1, RAB23, MMP14, ATP8B2, SGCB, TRPA1, CSRP1, TRAM2,
CTTNBP2, DIP2C, MFGE8, NID1, MARVELD1, TMEM47, CDH13, PGM5P4, DENND2A, CNRIP1, B3GNT9, COL1A2, MRAS, COL4A2, ARHGEF17, CD248, KIRREL1, IRS1, CSPG4, FERMT2, GPR176, LZTR1, FSTL1, SNAI2, EML1,
CLIP2, SEPTIN11, ANTXR1, GPR20, HS6ST1, SERPINH1, TSHZ3, BACE1, FOXL1, CLIC4, GLI2, MAP1A, PRRX2, PCDHGA7, NEO1, TCEAL7, ZC3H7B, SALL1, LRP1, ANGPTL2, SH3RF3, HGF, GAS6, CNTNAP1, LRCH2,
CHRM2, TAGLN, SGCD, TMEM35A, CLIP3, OLFML3, SLC39A13, COL13A1, TNFRSF19, SVEP1, PCDHGB4, TMTC1, RBFOX2, PLPP3, SLC2A10, CPED1, ADAMTS1, LAMB2, EPB41L2, ZMAT3, ARSI, GPX8, CKAP4, PDGFRB, TCAF1,
EXT1, TLN1, FN1, FRMPD4, CERCAM, PDZRN3, HOXB3, PURG, OSR1, WNT5A, FAM162B, DCHS1, HSPB2, RHBDF1, ARMCX2, ABL1, DCTN1, DSEL, ECM1, TPM4, FAM114A1, NDST1, ADAMTS5, PRSS12, NDN,
EVC, RGMB, HIC1, FKBP10, HOXB6, WLS, SSC5D, WNT5B, VAT1L, RUSC2, NTF3, BDKRB2, C14orf132, CALD1, FAP, COL5A1, HTRA1, DACT1, PALLD, SMPD1, CHN1, PAMR1, FZD1, ITGA5, TRAK2,
PRRX1, CRTAP, GALNT5, PXDN, PLOD1, TWIST2, COL6A1, FST, CORO2B, LTBP2, FGF2, ALDH1L2, TLN2, DRP2, STARD13, SLC12A4, LBH, COL4A1, CNN3, TEAD1, SRPX, COL1A1, LARP6, F2R, CCN2,
RP11-93O14.1, LRRC17, HNRNPA1P56, TUBAP4, SH3PXD2A, COL5A3, PLPPR4, NFIX, STX2, GABRB1, ROR2, RP3-452M16.1, ARMH3, RP11-224O19.5, RP11-304C16.3, RP11-275I14.2, TCF12, ARL5AP4, GJC2, RP3-323K23.3, RP11-478C6.4, SCN9A, RP11-8P13.1, EEF1B2P5, CTD-2224J9.4,
PEA15, EFS, NAB2, ZFTA, EDDM3DP, RP4-533D7.3, PKMP4, AHRR, PRICKLE2, RPL21P38, P4HA2, ATP2B4, F10, PABPN1L, AK5, BPIFA3, RASL12, FBN2, AP2A1, FZD7, MYL9, ARHGEF25, SPDYE17, SORBS3, TMSB10P2,
C12orf71, ZNF618, THRA, COPZ2, EDNRA, RP11-736I10.2, SACS, GPC6, PRKG1, FIBIN, ADD1, FRMD6, SNX18, ARSB, OR6M1, C1QTNF5, HMGN2P9, MON1A, PTGES3P3, YWHAZP7, QSOX1, PIP5K1C, CTD-3131K8.1, FKBP7, PCDHGB3

Transcription factor: FOXF2 (forkhead box F2)
